Disease: Webb-Dattani Syndrome
Species: Homo sapiens
Database: Rat Genome Database disease ontology annotations
Description: An autosomal recessive disorder characterized by frontotemporal hypoplasia, globally delayed development, and pituitary and hypothalamic insufficiency due to hypoplastic development of these brain regions. Patients present soon after birth with multiple pituitary hormonal deficiencies and subsequently develop microcephaly, seizures, and spasticity. Other features include postretinal blindness and renal abnormalities.
Identifier: DOID:9005676
Synonyms: ARNT2-RELATED CONDITION; hypothalamo-pituitary-frontotemporal hypoplasia with visual and renal anomalies; WEDAS
Parent terms: is a microcephaly; is a blindness; is a epilepsy; is a kidney disease; is a Muscle Spasticity
Evidence codes: IAGP association of genotype and phenotype

Genes annotated directly (1):
- ARNT2 (aryl hydrocarbon receptor nuclear translocator 2): IAGP from ClinVar; IAGP from OMIM; IAGP from ClinVar PMID:25741868; 1 more
